autosomal recessive limb-girdle muscular dystrophy type 2F
Rattus norvegicus, Rat Genome Database disease ontology annotations

An autosomal recessive limb-girdle muscular dystrophy that has material basis in mutation in the sarcoglycan-delta gene (SGCD).

Identifier: DOID:0110280
Synonyms: autosomal recessive limb-girdle muscular dystrophy 6; DELTA-SARCOGLYCANOPATHY; LGMD2F; LGMDR6; limb-girdle muscular dystrophy 2F; limb-girdle muscular dystrophy due to delta-sarcoglycan deficiency
Parent terms: is a autosomal recessive limb-girdle muscular dystrophy
Evidence codes: ISO sequence orthology; ISS sequence or structural similarity

Genes annotated directly (1):
- Sgcd (sarcoglycan, delta): ISO from OMIM; ISO from ClinVar PMID:10735275; ISO from CTD PMID:20675662; 1 more
